# medium-chain fatty acid transport

Organism: Saccharomyces cerevisiae S288C
Source: Gene Ontology annotations
Aspect: biological process
Evidence codes: IMP mutant phenotype

The directed movement of a medium-chain fatty acid into, out of or within a cell, or between cells, by means of some agent such as a transporter or pore. A medium-chain fatty acid has an aliphatic tail containing 6 to 12 carbons.

Genes annotated directly (1):
- PEX11 (Pex11p): involved in, IMP PMID:10931862

Identifier: GO:0001579
Parent terms: is a fatty acid transport
